Compound: 8-HYDROXYQUINOLINE
Species: Homo sapiens
Database: DSigDB
Evidence: ChEMBL activity

Targets (1):
- BAZ2B (bromodomain adjacent to zinc finger domain 2B): Potency 10000.0 nM
